microRNA: mmu-miR-7086-5p
Species: Mus musculus
Database: DIANA-TarBase v9

Targets supported by HITS-CLIP (2):
Dock8, Stxbp2
